Brain edema
Homo sapiens, Enrichr library Jensen DISEASES

Set type: genes associated with a disease
Resource: http://diseases.jensenlab.org/

Genes (21):
- AQP1 (aquaporin 1 (Colton blood group))
- AQP4 (aquaporin 4)
- AQP7 (aquaporin 7)
- AQP9 (aquaporin 9)
- CLDN5 (claudin 5)
- HMOX1 (heme oxygenase 1)
- KCNJ10 (potassium inwardly rectifying channel subfamily J member 10)
- KLK4 (kallikrein related peptidase 4)
- KNG1 (kininogen 1)
- MMP2 (matrix metallopeptidase 2)
- MMP9 (matrix metallopeptidase 9)
- MPO (myeloperoxidase)
- NFE2L2 (NFE2 like bZIP transcription factor 2)
- OCLN (occludin)
- RBFOX3 (RNA binding fox-1 homolog 3)
- SLC12A2 (solute carrier family 12 member 2)
- SLC1A2 (solute carrier family 1 member 2)
- TJP1 (tight junction protein 1)
- TJP2 (tight junction protein 2)
- VEGFA (vascular endothelial growth factor A)
- XK (X-linked Kx blood group antigen, Kell and VPS13A binding protein)
